GTF3A (general transcription factor IIIA)
Homo sapiens, ChEA3, ARCHS4 co-expression library

Content: the 300 genes whose expression follows the factor's most closely across public RNA-seq samples

Co-expressed genes (300):
PFN1, PTPRCAP, ARHGDIB, B2M, JTB, GMFG, C1QBP, PSMB10, CD52, POLR3GL, MFNG, ARL6IP4, PSME1, PPP1CA, APRT, PRELID1, DUT, P2RY8, CD3E, COX5A, TMEM160, VAMP8, TRAC, PRSS57, LSM7,
TRBC2, CD3D, SNRPB, LIMD2, MYL12A, PRR13, LCK, SCAND1, SEPTIN1, NHP2, MRPS34, ARPC2, RPS2P5, GADD45GIP1, LSM4, NXT1, TMSB4X, CYC1, IDH2, PSMA7, EMP3, RCSD1, MRPL41, CIB1, IL2RG,
UQCR11, LAGE3, RPL18, RNF126, COPE, CD247, ECH1, UQCRFS1P1, OR7G1, SH3BGRL3, MRPL16, SIGIRR, HINT1, NUDC, FCMR, RAC2, YDJC, PSME2, GSTK1, IMP3, PSMB8, TRAPPC6A, TBC1D10C, SLBP, NOL7,
SH2D1A, ZFP36L2, RALY, CD28, CNBP, MCUB, LIME1, UQCRFS1, CHCHD2, BTF3, CD5, ANAPC16, AIP, DAZAP2, PSMB9, TRBC1, DNPH1, COMMD7, CFL1, RPS15, LAT, CMTM7, LMAN2, TPM3, PCED1B,
WDFY3, SARAF, RPS6, UCP2, CYBA, TPT1, DDX39A, BOLA2, SERF2, PYCARD, SLC39A3, CDC42BPB, RHOH, CYTIP, MRPL11, DEF6, LEPROTL1, NDUFB10, PDCD6, NOSIP, IKZF1, IL16, CDC42SE2, IDH3B, PVRIG,
NCBP2AS2, TRABD, DGCR6L, MYDGF, CKLF, GIMAP5, CDK2AP2, ISCU, MRPL57, NT5C, CD6, SUMO3, GIMAP1-GIMAP5, IFRD2, EIF3G, TRAPPC1, CCND3, OXLD1, AURKAIP1, FPGS, FXYD5, EEF1D, CD53, ARF5, TRAF3IP3,
ARPC1B, AFDN, CD27, RPL29, RANBP1, SIVA1, BCL7B, SSNA1, ARPC3, SRSF9, RPS5, MRPL23, GIMAP6, GZMM, MRPL34, MRPS26, RASAL3, ATP5MC1, TMEM147, TRAT1, RPL10, KLRG1, HSD17B10, ITGA4, ZNF532,
ZNF511, ENAH, MZT2B, SASH3, MAF1, SRM, MRPL12, RNASEH2C, RPL18A, SPINK2, TSC22D3, NAA38, S100A4, ACAP1, RBFOX2, IL27RA, CTNND1, SYNGR2, P2RY10, RPS3, OAZ1, BTG1, COX4I1, TRAPPC5, CTNNA1,
SELL, TSEN54, ZAP70, FAU, TMEM109, GFUS, POLE4, TRADD, PPP4C, S1PR4, ARHGAP15, SPAG9, RPS19BP1, GIMAP4, TRMT112, SAP18, CTSW, MRPL37, FXN, THOC3, PTPRG, CD8B, LSM10, EEF1B2, SIT1,
NDUFB11, PIK3IP1, MACROH2A1, BLOC1S4, IL32, ACTR3, TJP1, HCST, MDH2, NDUFAF3, AGAP1, RPS2, RPL27, HINT2, CLPP, NMI, ARHGEF11, NCKAP1, TUFM, NAXE, PTK2, PDCD2, IGLL1, PRADC1, FAM30C,
ARHGAP21, SH3KBP1, TOMM5, CNPY2, DYNC1LI2, TUSC2, SMDT1, GIMAP7, S1PR1, MYH10, SLX1A, AKR7A2, CD96, RAB8A, GCHFR, SNU13, UBE2D2, WDR18, AK2, PTPMT1, KIF1B, LYAR, RASAL2, SEPTIN6, PMF1,
UBE2L6, PSMB1, EIF5A, SNX17, TSPO, MPDZ, DPP7, NME2, TRIO, CD2, CAMSAP2, CD7, POLR2J, DLG5, MRPL9, DOCK1, FAM30B, TOMM6, MIF, PHB1, MAGI1, RASSF5, MRPL54, ICAM2, RNF166
